Organism: Homo sapiens
Source: MSigDB 2026.2.Hs, GO biological process

Members (8):
NOTCH1, NOS3, XIAP, PRDX5, SOX9, NFKBIZ, F2R, TUBA1A

Set: GOBP_HOMEOSTASIS_OF_NUMBER_OF_CELLS_WITHIN_A_TISSUE
homeostasis of number of cells within a tissue
Exact source: GO:0048873
